cellular component organization
Caenorhabditis elegans, Gene Ontology annotations

A process that results in the assembly, arrangement of constituent parts, or disassembly of a cellular component.

Identifier: GO:0016043
Synonyms: cell organisation; cellular component organisation at cellular level; cellular component organisation in other organism; cellular component organization at cellular level; cellular component organization in other organism
Parent terms: is a cellular component organization or biogenesis
Child terms with annotated genes: chromatin organization (333); organelle organization (1082); cytoplasm organization (16); endomembrane system organization (152); cellular component disassembly (88); cellular component assembly (763); cell projection organization (276); microtubule organizing center organization (36); regulation of cellular component size (89); cellular anatomical entity morphogenesis (45); cell junction organization (74); extracellular structure organization (40); protein-containing complex organization (416); cellular component maintenance (9); actin cortical patch organization (2); external encapsulating structure organization (37); membrane organization (216); supramolecular fiber organization (159); presynapse organization (4); postsynapse organization (8); presynaptic active zone organization (3)
Aspect: biological process
Further genes annotated only to more specific terms: 1905
Evidence codes: NAS non-traceable author statement

Genes annotated directly (1):
- let-2 (Collagen alpha-2(IV) chain): involved in, NAS PMID:7691828
